# mitochondrial magnesium ion transmembrane transport

Organism: Saccharomyces cerevisiae S288C
Source: Gene Ontology annotations
Aspect: biological process
Evidence codes: IBA biological aspect of ancestor; IDA direct assay; IEA electronic annotation; IMP mutant phenotype

The process in which a magnesium ion (Mg2+) is transported across a mitochondrial membrane, into or out of the mitochondrion.

Genes annotated directly (2):
- MFM1 (Mfm1p): involved in, IMP PMID:11254124; IBA; IEA
- MRS2 (Mrs2p): involved in, IMP PMID:10400670; IDA PMID:12628916; IBA; IEA

Further genes annotated to more specific terms (1):
MME1

Identifier: GO:0045016
Parent terms: is a magnesium ion transmembrane transport
Child terms with annotated genes: magnesium ion export from mitochondrion (1)
